Factor: Hnrnpk (heterogeneous nuclear ribonucleoprotein K)
Species: Mus musculus
Database: ChIP-Atlas target genes
Method: ChIP-seq peaks within 1 kb of the transcription start site, averaged over public experiments; at most 1,000 genes are listed

Genes ranked by mean peak score (125):
- Dynll1 (dynein light chain LC8-type 1)
- H3c15 (H3 clustered histone 15)
- H3c14 (H3 clustered histone 14)
- H2ac19 (H2A clustered histone 19)
- H2ac18 (H2A clustered histone 18)
- Asmt (acetylserotonin O-methyltransferase)
- Sspn (sarcospan)
- H4f16
- Cd38 (CD38 antigen)
- Eapp (E2F-associated phosphoprotein)
- Fnip2 (folliculin interacting protein 2)
- Grcc10 (gene rich cluster, C10 gene)
- Sfi1 (Sfi1 homolog, spindle assembly associated (yeast))
- H3c2 (H3 clustered histone 2)
- H3c13 (H3 clustered histone 13)
- H2bc18 (H2B clustered histone 18)
- Gm3667 (predicted gene 3667)
- H3c10 (H3 clustered histone 10)
- H4c6 (H4 clustered histone 6)
- Gtf3c6 (general transcription factor IIIC, polypeptide 6, alpha)
- Gramd2a (GRAM domain containing 2A)
- Dapk3 (death-associated protein kinase 3)
- H4c14 (H4 clustered histone 14)
- H4c4 (H4 clustered histone 4)
- H1f2 (H1.2 linker histone, cluster member)
- H4c12 (H4 clustered histone 12)
- 2610042L04Rik (RIKEN cDNA 2610042L04 gene)
- Rdm1 (RAD52 motif 1)
- Rif1 (replication timing regulatory factor 1)
- Pou5f1 (POU domain, class 5, transcription factor 1)
- H3c7 (H3 clustered histone 7)
- H4c18 (H4 clustered histone 18)
- Gm2237 (predicted gene 2237)
- H2bc6 (H2B clustered histone 6)
- H1f4 (H1.4 linker histone, cluster member)
- H2bc4 (H2B clustered histone 4)
- H2ac6 (H2A clustered histone 6)
- Trp53bp1 (transformation related protein 53 binding protein 1)
- Snapc5 (small nuclear RNA activating complex, polypeptide 5)
- H1f5 (H1.5 linker histone, cluster member)
- Msh4 (mutS homolog 4)
- Gabpb2 (GA repeat binding protein, beta 2)
- BC107364 (cDNA sequence BC107364)
- Polg2 (polymerase (DNA directed), gamma 2, accessory subunit)
- H3c6 (H3 clustered histone 6)
- Cfap418 (cilia and flagella associated protein 418)
- H4c17 (H4 clustered histone 17)
- H4c9 (H4 clustered histone 9)
- H1f3 (H1.3 linker histone, cluster member)
- Atp6v0e (ATPase, H+ transporting, lysosomal V0 subunit E)
- Fbxl16 (F-box and leucine-rich repeat protein 16)
- Tex14 (testis expressed gene 14 intercellular bridge forming factor)
- Rnf225 (ring finger protein 225)
- Cltc (clathrin heavy chain)
- Rps11 (ribosomal protein S11)
- Poldip3 (polymerase (DNA-directed), delta interacting protein 3)
- Ndufs7 (NADH:ubiquinone oxidoreductase core subunit S7)
- Kmt2d (lysine (K)-specific methyltransferase 2D)
- Lrrc3 (leucine rich repeat containing 3)
- Lmln (leishmanolysin-like (metallopeptidase M8 family))
- Ccdc194 (coiled-coil domain containing 194)
- Dux (double homeobox)
- H3c3 (H3 clustered histone 3)
- Tti2 (TELO2 interacting protein 2)
- H2bc24 (H2B clustered histone 24)
- H2bc23 (H2B clustered histone 23)
- H2ac24 (H2A clustered histone 24)
- H2ac23 (H2A clustered histone 23)
- Dynll2 (dynein light chain LC8-type 2)
- Zfp609 (zinc finger protein 609)
- H3c11 (H3 clustered histone 11)
- Epn1 (epsin 1)
- H3c8 (H3 clustered histone 8)
- H2bc21 (H2B clustered histone 21)
- H2ac21 (H2A clustered histone 21)
- H2ac20 (H2A clustered histone 20)
- Prrt2 (proline-rich transmembrane protein 2)
- Shfl (shiftless antiviral inhibitor of ribosomal frameshifting)
- H4c2 (H4 clustered histone 2)
- H4c11 (H4 clustered histone 11)
- B3galt4 (UDP-Gal:betaGlcNAc beta 1,3-galactosyltransferase, polypeptide 4)
- Ap1g1 (adaptor protein complex AP-1, gamma 1 subunit)
- Znrf1 (zinc and ring finger 1)
- Slc5a5 (solute carrier family 5 (sodium iodide symporter), member 5)
- H4c3 (H4 clustered histone 3)
- H4c8 (H4 clustered histone 8)
- Ufsp1 (UFM1-specific peptidase 1)
- Ccdc107 (coiled-coil domain containing 107)
- AI413582
- Polr2a (polymerase (RNA) II (DNA directed) polypeptide A)
- H2bc12 (H2B clustered histone 12)
- H2ac12 (H2A clustered histone 12)
- Klhdc2 (kelch domain containing 2)
- Tcte3
- Dynlt2a2 (dynein light chain Tctex-type 2A2)
- Ermardl1 (ER membrane associated RNA degradation like 1)
- Dynlt2a3 (dynein light chain Tctex-type 2A3)
- Crtc1 (CREB regulated transcription coactivator 1)
- Sumf2 (sulfatase modifying factor 2)
- Alox5ap (arachidonate 5-lipoxygenase activating protein)
- Agbl5 (ATP/GTP binding protein-like 5)
- Trip4 (thyroid hormone receptor interactor 4)
- Tut4 (terminal uridylyl transferase 4)
- Stx16 (syntaxin 16)
- Ccnb1ip1 (cyclin B1 interacting protein 1)
- Zfp998 (zinc finger protein 998)
- Nfatc2 (nuclear factor of activated T cells, cytoplasmic, calcineurin dependent 2)
- Gm13285 (predicted gene 13285)
- Gm13275 (predicted gene 13275)
- Tektip1 (tektin bundle interacting protein 1)
- H4c1 (H4 clustered histone 1)
- H3c1 (H3 clustered histone 1)
- Gm10406 (predicted gene 10406)
- Klf6 (Kruppel-like transcription factor 6)
- Slc39a3 (solute carrier family 39 (zinc transporter), member 3)
- Rabggta (Rab geranylgeranyl transferase, a subunit)
- Rnase4 (ribonuclease, RNase A family 4)
- Ang (angiogenin, ribonuclease, RNase A family, 5)
- Mynn (myoneurin)
- Gabarap (gamma-aminobutyric acid receptor associated protein)
- Washc2 (WASH complex subunit 2)
- Ar (androgen receptor)
- Agt (angiotensinogen)
- Myc (Myc proto-oncogene, bHLH transcription factor)
- Bmyc (brain expressed myelocytomatosis oncogene)
